Organism: Homo sapiens
Source: Rat Genome Database disease ontology annotations
Evidence codes: IAGP association of genotype and phenotype; ISS sequence or structural similarity

Genes annotated directly (1):
- MPZL2 (myelin protein zero like 2): IAGP from ClinVar; IAGP from OMIM; IAGP from ClinVar PMID:25741868; 1 more

Disease: autosomal recessive nonsyndromic deafness 111
An autosomal recessive nonsyndromic deafness characterized by early-onset, moderate to severe sensorineural hearing loss with no vestibular involvement that has material basis in homozygous or compound heterozygous mutation in the MPZL2 gene on chromosome 11q23.33.
Identifier: DOID:0111640
Synonyms: autosomal recessive deafness 111; DFNB111; HEARING LOSS, AUTOSOMAL RECESSIVE 111; MPZL2-related condition
Parent terms: is a autosomal recessive nonsyndromic deafness
